Set: mmu-miR-345-5p
Species: Mus musculus
Database: Enrichr library miRTarBase 2017
Set type: experimentally supported targets of a microRNA
Resource: http://mirtarbase.mbc.nctu.edu.tw/

Genes (9):
Atic, Ccdc127, Cox10, Eaf1, Lsm12, Rdh13, Trim65, Trmt61a, Zmiz1
